# ino80-type complex

Organism: Homo sapiens
Source: Harmonizome dataset COMPARTMENTS Text-mining Protein Localization Evidence Scores
Set type: cellular component
Association: protein-cellular component associations from automated text-mining of biomedical literature
Measurement: association by text-mining

A chromatin remodeling protein complex initially purified from S. cerevisiae and containing more than 10 subunits, including the SWR1-related complexes. INO80 (inositol requiring 80)-type complexes have diverse functions, including promoting transcriptional activation and DNA repair. (Gene Ontology, GO_0097346)

Genes (91):
H2AZ1, ACTR8, SRCAP, H2AC18, H2AC20, H2AC19, INO80C, SMARCA2, RUVBL2, YEATS4, SMARCA4, H2AC14, H2AC17, H2AC7, H2AJ, H2AC12, H2AC11, MACROH2A2, H2AC4, H2AC8, H2AZ2, H2AB1, ACTR3B, H2AB2, MACROH2A1,
EP400, YY1, NFRKB, KAT5, H2AX, KAT8, BAP1, WDR5, ZNF143, NAP1L1, BATF, MCRS1, ADRM1, RAD54B, SUPT20H, UCHL3, RAD21, EML1, EGLN3, CAND1, CAND2, RPS5, PIF1, ATR, HCFC1,
H4C15, H4C1, H4C2, H4C6, H4C5, H4C4, H4C3, H4C12, H4C14, H4C11, H4C8, H4C9, H4C13, H4C16, EBF1, VPS72, CDC73, SUPT6H, ATF2, XRCC3, IRF4, H3-7, RAD18, H3-3B, H3-3A,
SETD2, MAF, FOXA2, SETD1A, SUV39H1, PAX5, SMC3, RAD51, CENPC, CCND2, XPC, ATP11A, ACTN4, PCNA, BANF1, ETS1
